tumor necrosis factor receptor activity (GO:0005031)
Homo sapiens, miEAA, GO Annotations indirect mature

microRNAs (83):
- hsa-miR-3915
- hsa-miR-19a-3p
- hsa-miR-4775
- hsa-miR-297
- hsa-miR-3924
- hsa-miR-7847-3p
- hsa-miR-3909
- hsa-miR-548aw
- hsa-miR-3160-5p
- hsa-miR-7154-3p
- hsa-miR-299-3p
- hsa-miR-6891-3p
- hsa-miR-23a-3p
- hsa-miR-511-3p
- hsa-miR-193a-3p
- hsa-miR-106a-5p
- hsa-miR-4302
- hsa-miR-320a-3p
- hsa-miR-98-5p
- hsa-miR-133b
- hsa-miR-548g-5p
- hsa-miR-6894-5p
- hsa-miR-124-3p
- hsa-miR-6884-3p
- hsa-miR-4455
- hsa-miR-766-5p
- hsa-miR-6133
- hsa-miR-1249-5p
- hsa-miR-504-5p
- hsa-miR-3911
- hsa-miR-552-5p
- hsa-miR-96-3p
- hsa-miR-6130
- hsa-miR-576-3p
- hsa-miR-4711-3p
- hsa-miR-106b-5p
- hsa-miR-4524a-3p
- hsa-miR-223-5p
- hsa-miR-6072
- hsa-miR-19b-3p
- hsa-miR-4796-5p
- hsa-miR-92a-2-5p
- hsa-miR-7113-5p
- hsa-miR-6129
- hsa-miR-196b-5p
- hsa-miR-590-3p
- hsa-miR-6858-5p
- hsa-miR-574-5p
- hsa-miR-3150b-3p
- hsa-miR-6818-5p
- hsa-miR-765
- hsa-miR-17-5p
- hsa-miR-193b-3p
- hsa-miR-3139
- hsa-miR-1468-3p
- hsa-miR-6127
- hsa-miR-34a-5p
- hsa-miR-4784
- hsa-miR-3150b-5p
- hsa-miR-6760-5p
- hsa-miR-92a-1-5p
- hsa-miR-147a
- hsa-miR-4779
- hsa-miR-1224-5p
- hsa-miR-18a-5p
- hsa-miR-548f-5p
- hsa-let-7e-5p
- hsa-miR-4510
- hsa-miR-3150a-5p
- hsa-miR-567
- hsa-miR-146a-5p
- hsa-miR-503-5p
- hsa-miR-484
- hsa-miR-6852-3p
- hsa-miR-708-5p
- hsa-miR-28-5p
- hsa-miR-6797-5p
- hsa-miR-6867-5p
- hsa-miR-548aj-5p
- hsa-miR-4689
- hsa-miR-21-5p
- hsa-miR-548x-5p
- hsa-miR-26b-5p
